Transcription factor: Ncor1 (nuclear receptor co-repressor 1) (part 4 of 4)
Species: Mus musculus
Database: TFLink, small- and large-scale evidence

Targets, continued:
Serpina3f, Serpina3g, Serpina3i, Serpina3k, Serpina3m, Serpina3n, Serpina5, Serpina6, Serpina7, Serpinb10, Serpinb12, Serpinb1a, Serpinb2, Serpinb6a, Serpinb6b, Serpinb8, Serpinb9, Serpinc1, Serpind1, Serpine1, Serpine2, Serpinf1, Serpinf2, Serping1, Serpini1,
Sertad1, Sertad2, Sertad3, Sertad4, Sesn1, Sesn2, Sesn3, Sestd1, Set, Setbp1, Setd1a, Setd1b, Setd2, Setd3, Setd5, Setd6, Setd7, Setdb2, Setx, Sez6, Sez6l, Sez6l2, Sf1, Sf3a1, Sf3a2,
Sf3a3, Sf3b1, Sf3b2, Sf3b3, Sf3b4, Sf3b5, Sf3b6, Sfi1, Sfmbt1, Sfmbt2, Sfpq, Sfr1, Sfrp2, Sfrp4, Sfswap, Sft2d1, Sft2d2, Sfta2, Sfxn1, Sfxn2, Sfxn3, Sfxn4, Sfxn5, Sgcb, Sgcd,
Sgce, Sgf29, Sgip1, Sgk1, Sgk2, Sgk3, Sgms1, Sgms2, Sgo1, Sgo2, Sgpl1, Sgpp1, Sgpp2, Sgsh, Sgsm1, Sgsm2, Sgsm3, Sgta, Sgtb, Sh2b1, Sh2b2, Sh2b3, Sh2d3c, Sh2d4a, Sh2d5,
Sh2d6, Sh3bgr, Sh3bgrl, Sh3bgrl2, Sh3bgrl3, Sh3bp1, Sh3bp2, Sh3bp4, Sh3bp5, Sh3bp5l, Sh3d19, Sh3gl1, Sh3gl2, Sh3gl3, Sh3glb1, Sh3glb2, Sh3kbp1, Sh3pxd2a, Sh3pxd2b, Sh3rf1, Sh3rf3, Sh3tc1, Sh3tc2, Sh3yl1, Shank1,
Shank2, Sharpin, Shb, Shc1, Shc2, Shc3, Shcbp1, Shcbp1l, Shd, She, Shf, Shfl, Shisa4, Shisa5, Shisa6, Shisa9, Shkbp1, Shld1, Shld2, Shmt1, Shoc2, Shox2, Shprh, Shq1, Shroom1,
Shroom2, Shroom3, Shroom4, Siae, Siah1a, Siah2, Sidt2, Sigirr, Siglec1, Siglece, Sigmar1, Sik1, Sik2, Sik3, Sike1, Sil1, Sim2, Simc1, Sin3a, Sin3b, Sinhcaf, Sipa1, Sipa1l1, Sipa1l2, Sipa1l3,
Sir2l1, Siral2, Sirpa, Sirpb1b, Sirt1, Sirt2, Sirt3, Sirt4, Sirt5, Sirt6, Sirt7, Siva1, Six1, Six3, Six5, Ska1, Ska2, Ska3, Skap1, Skap2, Ski, Skic2, Skic3, Skic8, Skida1,
Skil, Skp1, Skp2, Sla, Slain1, Slain2, Slamf6, Slamf7, Slamf8, Slamf9, Slbp, Slc10a1, Slc10a2, Slc10a3, Slc10a5, Slc10a6, Slc10a7, Slc11a1, Slc11a2, Slc12a1, Slc12a2, Slc12a4, Slc12a5, Slc12a6, Slc12a7,
Slc12a9, Slc13a2, Slc13a4, Slc13a5, Slc15a3, Slc15a4, Slc15a5, Slc16a1, Slc16a10, Slc16a11, Slc16a12, Slc16a13, Slc16a14, Slc16a2, Slc16a3, Slc16a5, Slc16a6, Slc16a9, Slc17a1, Slc17a2, Slc17a3, Slc17a4, Slc17a5, Slc17a6, Slc17a7,
Slc17a8, Slc17a9, Slc18a1, Slc18a3, Slc18b1, Slc19a1, Slc19a2, Slc1a1, Slc1a2, Slc1a3, Slc1a4, Slc1a5, Slc20a1, Slc20a2, Slc22a1, Slc22a15, Slc22a17, Slc22a21, Slc22a23, Slc22a26, Slc22a27, Slc22a28, Slc22a29, Slc22a3, Slc22a30,
Slc22a4, Slc22a5, Slc22a7, Slc23a1, Slc23a2, Slc24a4, Slc24a5, Slc25a1, Slc25a10, Slc25a11, Slc25a12, Slc25a13, Slc25a14, Slc25a15, Slc25a16, Slc25a17, Slc25a19, Slc25a20, Slc25a21, Slc25a22, Slc25a23, Slc25a24, Slc25a25, Slc25a26, Slc25a27,
Slc25a28, Slc25a29, Slc25a3, Slc25a30, Slc25a32, Slc25a33, Slc25a34, Slc25a35, Slc25a36, Slc25a38, Slc25a39, Slc25a4, Slc25a40, Slc25a42, Slc25a44, Slc25a45, Slc25a46, Slc25a47, Slc25a48, Slc25a5, Slc25a51, Slc25a53, Slc26a1, Slc26a10, Slc26a11,
Slc26a2, Slc26a5, Slc26a6, Slc26a8, Slc26a9, Slc27a1, Slc27a2, Slc27a3, Slc27a4, Slc27a5, Slc28a1, Slc28a2, Slc28a3, Slc29a1, Slc29a2, Slc29a3, Slc29a4, Slc2a1, Slc2a13, Slc2a2, Slc2a3, Slc2a4, Slc2a5, Slc2a6, Slc2a8,
Slc2a9, Slc30a1, Slc30a10, Slc30a3, Slc30a4, Slc30a5, Slc30a6, Slc30a7, Slc30a9, Slc31a1, Slc31a2, Slc33a1, Slc33a2, Slc34a2, Slc35a1, Slc35a2, Slc35a3, Slc35a4, Slc35a5, Slc35b1, Slc35b2, Slc35b3, Slc35b4, Slc35c1, Slc35d1,
Slc35d2, Slc35e1, Slc35e2, Slc35e3, Slc35e4, Slc35f4, Slc35f5, Slc35f6, Slc35g1, Slc35g2, Slc35h1, Slc36a1, Slc36a2, Slc36a4, Slc37a1, Slc37a2, Slc37a3, Slc37a4, Slc38a1, Slc38a10, Slc38a12, Slc38a2, Slc38a3, Slc38a4, Slc38a6,
Slc38a7, Slc38a9, Slc39a1, Slc39a10, Slc39a11, Slc39a13, Slc39a14, Slc39a3, Slc39a4, Slc39a6, Slc39a7, Slc39a8, Slc39a9, Slc3a1, Slc3a2, Slc40a1, Slc41a1, Slc41a2, Slc41a3, Slc43a1, Slc43a2, Slc44a1, Slc45a2, Slc45a3, Slc45a4,
Slc46a1, Slc46a3, Slc47a1, Slc47a2, Slc48a1, Slc49a3, Slc49a4, Slc4a11, Slc4a1ap, Slc4a2, Slc4a3, Slc4a4, Slc4a7, Slc4a8, Slc4a9, Slc50a1, Slc51b, Slc52a2, Slc52a3, Slc5a10, Slc5a3, Slc5a5, Slc5a6, Slc60a1, Slc60a2a,
Slc60a2b, Slc61a1, Slc66a1, Slc66a2, Slc66a3, Slc67a1, Slc67a2, Slc68a1, Slc68a2, Slc6a12, Slc6a13, Slc6a17, Slc6a19, Slc6a2, Slc6a20a, Slc6a21, Slc6a4, Slc6a5, Slc6a6, Slc6a7, Slc6a8, Slc6a9, Slc71a2, Slc72a1, Slc75a1,
Slc7a1, Slc7a10, Slc7a11, Slc7a15, Slc7a2, Slc7a5, Slc7a6, Slc7a6os, Slc7a7, Slc8a3, Slc8b1, Slc9a1, Slc9a2, Slc9a3, Slc9a4, Slc9a5, Slc9a7, Slc9a8, Slc9b1, Slc9b2, Slc9d1, Slco1a1, Slco1a5, Slco1a6, Slco1a7,
Slco1a8, Slco1b2, Slco1c1, Slco2a1, Slco2b1, Slco3a1, Slco4a1, Slf1, Slf2, Slfn2, Slfn3, Slfn5, Slfn9, Slirp, Slit1, Slit2, Slit3, Slk, Slmap, Slpi, Sltm, Slu7, Slx1b, Slx4, Slx4ip,
Slx9, Smad1, Smad2, Smad3, Smad4, Smad5, Smad6, Smad7, Smad9, Smagp, Smap1, Smap2, Smarca4, Smarca5, Smarcal1, Smarcb1, Smarcc1, Smarcc2, Smarcd1, Smarcd2, Smarcd3, Smarce1, Smc1a, Smc2, Smc4,
Smc5, Smc6, Smchd1, Smco2, Smco4, Smcp, Smcr8, Smdt1, Smg1, Smg5, Smg6, Smg7, Smg8, Smg9, Smim1, Smim10l1, Smim10l2a, Smim11, Smim12, Smim13, Smim14, Smim19, Smim20, Smim24, Smim29,
Smim3, Smim30, Smim33, Smim35, Smim41, Smim45, Smim7, Smim8, Smlr1, Smn1, Smndc1, Smo, Smoc1, Smoc2, Smox, Smpd1, Smpd2, Smpd3, Smpd4, Smpd5, Smpdl3a, Smpdl3b, Sms, Smtn, Smtnl2,
Smu1, Smurf1, Smurf2, Smyd2, Smyd3, Smyd4, Smyd5, Snai1, Snai2, Snai3, Snap23, Snap29, Snap47, Snap91, Snapc1, Snapc2, Snapc3, Snapc4, Snapc5, Snapin, Snd1, Sned1, Snf8, Snhg11, Snhg16,
Snip1, Snn, Snorc, Snrk, Snrnp200, Snrnp27, Snrnp35, Snrnp40, Snrnp48, Snrnp70, Snrpa, Snrpa1, Snrpb, Snrpb2, Snrpc, Snrpd1, Snrpd2, Snrpd3, Snrpe, Snrpg, Snta1, Sntb1, Sntb2, Sntg1, Snu13,
Snupn, Snw1, Snx1, Snx10, Snx11, Snx12, Snx13, Snx14, Snx15, Snx16, Snx17, Snx18, Snx19, Snx2, Snx21, Snx22, Snx24, Snx25, Snx27, Snx29, Snx3, Snx30, Snx32, Snx33, Snx4,
Snx5, Snx6, Snx7, Snx8, Snx9, Soat1, Soat2, Socs1, Socs2, Socs3, Socs4, Socs5, Socs6, Socs7, Sod1, Sod2, Sod3, Son, Sorbs1, Sorbs2, Sorbs3, Sorcs1, Sorcs2, Sorcs3, Sord,
Sort1, Sos1, Sos2, Sowahb, Sowahc, Sox11, Sox12, Sox13, Sox17, Sox21, Sox4, Sox5, Sox6, Sox7, Sox8, Sox9, Sp1, Sp100, Sp110, Sp140, Sp2, Sp3, Sp4, Sp5, Sp9,
Spa17, Spaar, Spaca1, Spaca6, Spaca9, Spag16, Spag4, Spag5, Spag7, Spag8, Spag9, Sparcl1, Spart, Spast, Spata1, Spata13, Spata17, Spata2, Spata24, Spata2l, Spata31, Spata31e2, Spata33, Spata6, Spata6l,
Spata7, Spats2, Spats2l, Spc24, Spc25, Spcs1, Spcs2, Spcs3, Spdl1, Spdya, Spdye4b, Specc1, Specc1l, Spef1, Spef1l, Spef2, Speg, Spg11, Spg21, Spg7, Sphk1, Sphk2, Spi1, Spice1, Spidr,
Spin1, Spin4, Spindoc, Spink1, Spink10, Spink13, Spink4, Spint1, Spint2, Spire2, Spmap2l, Spmip2, Spmip7, Spns1, Spns2, Spock1, Spon2, Spop, Spopl, Spout1, Spp1, Spp2, Sppl2a, Sppl2b, Sppl3,
Spr, Spred1, Spred2, Spred3, Spring1, Sprn, Sprr1a, Sprr1b, Sprr2j-ps, Sprtn, Spry1, Spry2, Spry4, Spryd3, Spryd4, Spryd7, Spsb1, Spsb2, Spsb3, Spsb4, Sptan1, Sptbn1, Sptbn4, Sptlc1, Sptlc2,
Sptssa, Sptssb, Spty2d1, Spx, Sqle, Sqor, Sqstm1, Sra1, Srbd1, Src, Srcap, Srcin1, Srd5a1, Srd5a3, Srebf1, Srebf2, Srek1ip1, Srf, Srfbp1, Srgap1, Srgap2, Srgap3, Srgn, Sri, Srl,
Srm, Srms, Srp14, Srp19, Srp68, Srp72, Srp9, Srpk1, Srpk2, Srpra, Srprb, Srpx2, Srr, Srrd, Srrm1, Srrm2, Srrm3, Srrm4, Srrt, Srsf1, Srsf10, Srsf11, Srsf2, Srsf3, Srsf4,
Srsf5, Srsf6, Srsf7, Srsf9, Srxn1, Ss18, Ss18l1, Ss18l2, Ssb, Ssbp1, Ssbp2, Ssbp3, Ssbp4, Ssc4d, Ssc5d, Ssh1, Ssh2, Ssh3, Ssmem1, Ssna1, Sspn, Sspo, Ssr1, Ssr2, Ssr3,
Ssr4, Ssrp1, Sstr2, Sstr4, Sstr5, Ssu72, Ssx2ip, St13, St3gal1, St3gal2, St3gal3, St3gal4, St3gal5, St3gal6, St6gal1, St6gal2, St6galnac2, St6galnac3, St6galnac4, St6galnac6, St7, St7l, St8sia1, St8sia2, St8sia3,
St8sia4, St8sia5, St8sia6, Stab1, Stab2, Stag1, Stag2, Stag3, Stam, Stam2, Stambp, Stambpl1, Stap2, Star, Stard10, Stard13, Stard3, Stard3nl, Stard4, Stard5, Stard6, Stard7, Stard9, Stat3, Stat5a,
Stat5b, Stat6, Stau1, Stau2, Stbd1, Stc1, Steap1, Steap2, Steap3, Steap4, Stfa3, Stil, Stim1, Stim2, Stimate, Sting1, Stip1, Stk10, Stk11, Stk11ip, Stk16, Stk17b, Stk24, Stk25, Stk3,
Stk31, Stk32c, Stk33, Stk35, Stk36, Stk38, Stk38l, Stk39, Stk4, Stk40, Stkld1, Stmn1, Stn1, Stom, Stoml1, Stoml2, Ston1, Ston2, Stox1, Stpg1, Stpg2, Stra6l, Strada, Stradb, Strap,
Strbp, Strip1, Strip2, Strn, Strn3, Strn4, Stt3a, Stt3b, Stub1, Stum, Stx11, Stx12, Stx16, Stx17, Stx18, Stx1a, Stx2, Stx3, Stx4a, Stx5a, Stx6, Stx7, Stx8, Stxbp1, Stxbp2,
Stxbp3, Stxbp4, Stxbp5, Stxbp5l, Stxbp6, Styk1, Styx, Styxl1, Sub1, Sucla2, Suclg1, Sucnr1, Suco, Suds3, Sufu, Sugct, Sugp1, Sugp2, Sugt1, Sulf1, Sulf2, Sult1a1, Sult1b1, Sult1c2, Sult1d1,
Sult2a1, Sult2a2, Sult2a3, Sult2a4, Sult2a5, Sult2a7, Sult2a8, Sult2b1, Sult4a1, Sult5a1, Sumf1, Sumo1, Sumo2, Sumo3, Sun1, Sun2, Sun3, Suox, Supt16, Supt20, Supt3, Supt4a, Supt5, Supt6, Supt7l,
Supv3l1, Surf1, Surf2, Surf4, Surf6, Susd1, Susd2, Susd3, Susd6, Suv39h1, Suv39h2, Suz12, Sv2c, Svbp, Svil, Svip, Svop, Swap70, Swi5, Swsap1, Swt1, Sybu, Syce2, Sycp2, Sycp2l,
Syde1, Syde2, Syf2, Syk, Sympk, Syn1, Syn2, Syn3, Sync, Syncrip, Syndig1, Syne2, Syne3, Syne4, Syngap1, Syngr2, Syngr4, Synj1, Synj2, Synj2bp, Synm, Synpo, Synpo2, Synpo2l, Synrg,
Sypl1, Sypl2, Sys1, Syt11, Syt12, Syt13, Syt2, Syt3, Syt7, Syvn1, Szrd1, Szt2, Taar5, Tab1, Tab2, Tab3, Tacc1, Tacc2, Tacc3, Taco1, Tada1, Tada2a, Tada2b, Tada3, Taf1,
Taf10, Taf11, Taf12, Taf13, Taf15, Taf1a, Taf1b, Taf1c, Taf1d, Taf3, Taf4, Taf4b, Taf5, Taf5l, Taf6, Taf6l, Taf8, Taf9, Tafa1, Tafa3, Tafa5, Tagap, Tagap1, Tagln2, Tal1,
Taldo1, Tamalin, Tamm41, Tanc1, Tanc2, Tango2, Tango6, Tank, Taok1, Taok2, Taok3, Tap1, Tap2, Tapbp, Tapbpl, Tapt1, Tarbp2, Tardbp, Tarm1, Tars1, Tars2, Tars3, Tas1r1, Tas2r104, Tas2r139,
Tasl2, Tasor, Tasor2, Tasp1, Tat, Tatdn1, Tatdn2, Tatdn3, Tax1bp1, Tax1bp3, Taz, Tbc1d1, Tbc1d10a, Tbc1d10b, Tbc1d10c, Tbc1d12, Tbc1d13, Tbc1d14, Tbc1d15, Tbc1d16, Tbc1d17, Tbc1d19, Tbc1d2, Tbc1d20, Tbc1d22a,
Tbc1d22b, Tbc1d23, Tbc1d24, Tbc1d25, Tbc1d2b, Tbc1d31, Tbc1d32, Tbc1d4, Tbc1d5, Tbc1d7, Tbc1d8, Tbc1d8b, Tbc1d9, Tbc1d9b, Tbca, Tbcb, Tbcc, Tbccd1, Tbcd, Tbce, Tbcel, Tbck, Tbk1, Tbkbp1, Tbl1x,
Tbl1xr1, Tbl2, Tbl3, Tbp, Tbpl1, Tbrg1, Tbrg4, Tbx15, Tbx18, Tbx2, Tbx3, Tbx5, Tbxa2r, Tbxas1, Tc2n, Tcaf1, Tcaf2, Tcaim, Tcea1, Tcea2, Tcea3, Tceal5, Tceal8, Tceal9, Tceanc,
Tceanc2, Tcerg1, Tcf12, Tcf19, Tcf24, Tcf25, Tcf3, Tcf4, Tcf7, Tcf7l2, Tchp, Tcim, Tcirg1, Tcn2, Tcof1, Tcp1, Tcp11l1, Tcp11l2, Tcta, Tcte2, Tctn1, Tctn3, Tdg, Tdo2, Tdp1,
Tdp2, Tdpoz2, Tdpoz3, Tdrd1, Tdrd3, Tdrd5, Tdrd6, Tdrd7, Tdrkh, Tdrp, Tead2, Tead3, Tec, Tecpr1, Tecpr2, Tecr, Tecta, Tectb, Tedc1, Tedc2, Teddm2, Tef, Tefm, Tek, Tekt1,
Telo2, Ten1, Tenm2, Tenm3, Tenm4, Tent2, Tent4a, Tent4b, Tent5a, Tent5b, Tent5c, Tent5d, Tep1, Tepsin, Terb1, Terf1, Terf2, Terf2ip, Tert, Tes, Tesc, Tesk1, Tesk2, Tesl1, Tesmin,
Tespa1, Tet1, Tet2, Tet3, Tex10, Tex12, Tex13c1, Tex14, Tex15, Tex2, Tex22, Tex24, Tex261, Tex264, Tex30, Tex50, Tex9, Tfam, Tfap2b, Tfap2c, Tfap2e, Tfap4, Tfb1m, Tfb2m, Tfcp2,
Tfcp2l1, Tfdp1, Tfdp2, Tfe3, Tfeb, Tfec, Tff3, Tfg, Tfip11, Tfpi, Tfpi2, Tfpt, Tfr2, Tfrc, Tg, Tgds, Tgfa, Tgfb1, Tgfb2, Tgfb3, Tgfbi, Tgfbr1, Tgfbr2, Tgfbr3, Tgfbrap1,
Tgif1, Tgif2, Tgm1, Tgm2, Tgs1, Tgtp1, Tgtp2, Tha1, Thap1, Thap11, Thap12, Thap2, Thap3, Thap4, Thap7, Thbd, Thbs1, Thbs2, Thbs3, Thbs4, Them4, Them5, Them6, Them7, Themis2,
Themis3, Thg1l, Thnsl1, Thnsl2, Thoc1, Thoc2, Thoc2l, Thoc3, Thoc6, Thoc7, Thop1, Thpo, Thra, Thrap3, Thrb, Thrsp, Thsd1, Thsd7a, Thsd7b, Thtpa, Thumpd1, Thumpd2, Thumpd3, Thyn1, Tia1,
Tial1, Tiam1, Tiam2, Ticam1, Tie1, Tifa, Tigar, Tigd2, Tigd3, Tigd5, Timcc, Timd2, Timeless, Timm10, Timm10b, Timm13, Timm17a, Timm17b, Timm21, Timm22, Timm23, Timm29, Timm44, Timm50, Timm8a1,
Timm8b, Timm9, Timmdc1, Timp2, Timp3, Tinagl1, Tinf2, Tiparp, Tipin, Tiprl, Tirap, Tjap1, Tjp1, Tjp2, Tjp3, Tk1, Tk2, Tkfc, Tkt, Tlcd1, Tlcd2, Tlcd3a, Tlcd3b, Tlcd4, Tle1,
Tle2, Tle3, Tle4, Tle5, Tle6, Tlk1, Tlk2, Tll2, Tln1, Tlnrd1, Tlr11, Tlr12, Tlr13, Tlr2, Tlr3, Tlr4, Tlr5, Tlr6, Tlr8, Tlr9, Tlx2, Tm2d1, Tm2d2, Tm2d3, Tm4sf1,
Tm4sf4, Tm6sf1, Tm6sf2, Tm7sf2, Tm7sf3, Tm9sf1, Tm9sf2, Tm9sf3, Tm9sf4, Tma16, Tma7, Tmbim1, Tmbim4, Tmbim6, Tmc1, Tmc3, Tmc6, Tmc7, Tmc8, Tmcc1, Tmcc2, Tmcc3, Tmco1, Tmco4, Tmco6,
Tmed1, Tmed10, Tmed2, Tmed3, Tmed4, Tmed5, Tmed7, Tmed8, Tmed9, Tmeff1, Tmem100, Tmem101, Tmem106a, Tmem106b, Tmem106c, Tmem107, Tmem108, Tmem109, Tmem11, Tmem115, Tmem116, Tmem117, Tmem120a, Tmem120b, Tmem121b,
Tmem123, Tmem125, Tmem126a, Tmem126b, Tmem127, Tmem128, Tmem129, Tmem131, Tmem131l, Tmem132a, Tmem132b, Tmem135, Tmem138, Tmem139, Tmem140, Tmem141, Tmem143, Tmem144, Tmem145, Tmem147, Tmem14a, Tmem150a, Tmem151a, Tmem151b, Tmem154,
Tmem156, Tmem160, Tmem161a, Tmem161b, Tmem164, Tmem165, Tmem167, Tmem167b, Tmem168, Tmem169, Tmem170, Tmem170b, Tmem171, Tmem175, Tmem176a, Tmem176b, Tmem177, Tmem178, Tmem178b, Tmem179, Tmem179b, Tmem18, Tmem181a, Tmem183a, Tmem184a,
Tmem184b, Tmem184c, Tmem185b, Tmem186, Tmem19, Tmem191, Tmem192, Tmem198, Tmem198b, Tmem200b, Tmem200c, Tmem201, Tmem203, Tmem204, Tmem205, Tmem208, Tmem209, Tmem210, Tmem212, Tmem214, Tmem215, Tmem216, Tmem217, Tmem218, Tmem219,
Tmem220, Tmem222, Tmem223, Tmem229a, Tmem229b, Tmem230, Tmem231, Tmem232, Tmem234, Tmem237, Tmem238, Tmem240, Tmem242, Tmem243, Tmem245, Tmem247, Tmem248, Tmem25, Tmem253, Tmem256, Tmem258, Tmem259, Tmem260, Tmem266, Tmem267,
Tmem268, Tmem270, Tmem273, Tmem33, Tmem35b, Tmem37, Tmem38a, Tmem38b, Tmem39a, Tmem39b, Tmem40, Tmem41a, Tmem41b, Tmem42, Tmem43, Tmem44, Tmem50a, Tmem50b, Tmem51, Tmem53, Tmem54, Tmem59, Tmem60, Tmem62, Tmem63a,
Tmem63b, Tmem63c, Tmem64, Tmem65, Tmem68, Tmem69, Tmem70, Tmem71, Tmem74b, Tmem79, Tmem80, Tmem82, Tmem86a, Tmem86b, Tmem87a, Tmem87b, Tmem89, Tmem8b, Tmem9, Tmem94, Tmem97, Tmem98, Tmem9b, Tmf1, Tmie,
Tmigd1, Tmod1, Tmod3, Tmod4, Tmpo, Tmprss11d, Tmprss2, Tmprss6, Tmsb10, Tmsb15a, Tmsb15b1, Tmsb15l, Tmsb4x, Tmt1a, Tmt1b, Tmtc1, Tmtc2, Tmtc3, Tmtc4, Tmub1, Tmub2, Tmx1, Tmx2, Tmx3, Tmx4,
Tnc, Tnfaip1, Tnfaip2, Tnfaip3, Tnfaip6, Tnfaip8, Tnfaip8l3, Tnfrsf11a, Tnfrsf12a, Tnfrsf13b, Tnfrsf14, Tnfrsf1a, Tnfrsf1b, Tnfrsf21, Tnfrsf23, Tnfrsf26, Tnfrsf9, Tnfsf10, Tnfsf12, Tnfsf13, Tnfsf13b, Tnfsf14, Tnfsf4, Tnfsf8, Tnfsf9,
Tnfsfm13, Tnik, Tnip1, Tnip2, Tnip3, Tnk1, Tnk2, Tnks, Tnks2, Tnni1, Tnni2, Tnnt1, Tnp2, Tnpo1, Tnpo2, Tnpo3, Tnrc18, Tnrc6a, Tnrc6b, Tnrc6c, Tns1, Tns2, Tns3, Tnxb, Tob1,
Tob2, Toe1, Togaram1, Togaram2, Tollip, Tom1, Tom1l1, Tom1l2, Tomm20, Tomm20l, Tomm22, Tomm34, Tomm40, Tomm40l, Tomm5, Tomm6, Tomm7, Tomm70a, Tomt, Top1, Top1mt, Top2a, Top2b, Top3a, Top3b,
Top6bl, Topbp1, Topors, Tor1a, Tor1aip1, Tor1aip2, Tor1b, Tor2a, Tor3a, Tor4a, Tox, Tox2, Tox4, Tp63, Tpbg, Tpcn1, Tpcn2, Tpd52, Tpd52l1, Tpd52l2, Tpgs1, Tpgs2, Tpi1, Tpk1, Tpm1,
Tpm2, Tpm3, Tpm4, Tpmt, Tpp1, Tpp2, Tppp, Tppp3, Tpr, Tpra1, Tprg1l, Tprkb, Tprn, Tpsg1, Tpst1, Tpst2, Tpt1, Tpx2, Tra2a, Tra2b, Trabd, Trabd2b, Tradd, Traf1, Traf2,
Traf3, Traf3ip2, Traf3ip3, Traf4, Traf5, Traf6, Traf7, Trafd1, Traip, Traj18, Traj19, Traj29, Traj3, Traj32, Traj4, Traj41, Traj42, Traj5, Traj56, Traj57, Trak1, Trak2, Tram1, Tram1l1, Tram2,
Trap1, Trappc1, Trappc10, Trappc11, Trappc12, Trappc13, Trappc14, Trappc2, Trappc2b, Trappc2l, Trappc3, Trappc4, Trappc6a, Trappc6b, Trappc8, Trappc9, Trarg1, Trav23, Trbv1, Trbv12-2, Trdmt1, Treh, Trem1, Trem2, Trem3,
Treml2, Treml6, Trex1, Trf, Trhde, Triap1, Trib1, Trib2, Trib3, Tril, Trim11, Trim12c, Trim13, Trim14, Trim15, Trim16, Trim17, Trim2, Trim21, Trim23, Trim24, Trim25, Trim26, Trim27, Trim28,
Trim29, Trim3, Trim30a, Trim30b, Trim30d, Trim32, Trim34a, Trim35, Trim36, Trim37, Trim39, Trim41, Trim44, Trim45, Trim46, Trim47, Trim56, Trim59, Trim6, Trim62, Trim65, Trim66, Trim67, Trim69, Trim7,
Trim8, Trim80, Trio, Triobp, Trip10, Trip11, Trip12, Trip13, Trip4, Trip6, Triqk, Trir, Trit1, Trmo, Trmt1, Trmt10a, Trmt10b, Trmt10c, Trmt11, Trmt112, Trmt13, Trmt1l, Trmt2a, Trmt2b, Trmt44,
Trmt5, Trmt6, Trmt61a, Trmt9b, Trmu, Trnau1ap, Trnp1, Trnt1, Troap, Trp53, Trp53bp1, Trp53bp2, Trp53i11, Trp53i13, Trp53inp1, Trp53inp2, Trp53rka, Trp53rkb, Trpc1, Trpc4ap, Trpm2, Trpm4, Trpm5, Trpm6, Trpm7,
Trpm8, Trps1, Trpt1, Trpv2, Trpv4, Trrap, Trub1, Trub2, Tsacc, Tsc1, Tsc2, Tsc22d1, Tsc22d2, Tsc22d3, Tsc22d4, Tsen15, Tsen2, Tsen34, Tsen54, Tsfm, Tsg101, Tsga10, Tshb, Tshz1, Tshz2,
Tshz3, Tsku, Tsn, Tsnax, Tsnaxip1, Tspan11, Tspan12, Tspan13, Tspan14, Tspan15, Tspan17, Tspan18, Tspan3, Tspan31, Tspan33, Tspan4, Tspan5, Tspan8, Tspan9, Tspo, Tspoap1, Tspyl1, Tspyl2, Tspyl4, Tsr1,
Tsr3, Tssc4, Tssk3, Tssk6, Tst, Tstd1, Tstd2, Tstd3, Ttbk1, Ttbk2, Ttc1, Ttc12, Ttc13, Ttc14, Ttc16, Ttc17, Ttc19, Ttc21a, Ttc21b, Ttc22, Ttc23, Ttc27, Ttc28, Ttc3, Ttc32,
Ttc33, Ttc34, Ttc36, Ttc38, Ttc39a, Ttc39b, Ttc39c, Ttc39d, Ttc4, Ttc41, Ttc5, Ttc7, Ttc7b, Ttc8, Ttc9, Ttc9b, Ttc9c, Ttf1, Ttf2, Tti1, Tti2, Ttk, Ttl, Ttll1, Ttll11,
Ttll12, Ttll13, Ttll4, Ttll5, Ttll6, Ttll8, Ttll9, Ttn, Ttpa, Ttpal, Ttr, Ttyh1, Ttyh2, Ttyh3, Tub, Tuba1a, Tuba1b, Tuba1c, Tuba3a, Tuba4a, Tuba8, Tubb2a, Tubb3, Tubb4b, Tubb5,
Tubb6, Tubd1, Tube1, Tubg1, Tubgcp2, Tubgcp3, Tubgcp4, Tubgcp5, Tubgcp6, Tufm, Tuft1, Tulp1, Tulp3, Tulp4, Tusc1, Tusc2, Tusc3, Tut1, Tut4, Tut7, Tvp23b, Twf1, Twf2, Twist1, Twnk,
Twsg1, Txlna, Txlnb, Txlng, Txn1, Txn2, Txndc11, Txndc12, Txndc15, Txndc16, Txndc17, Txndc5, Txndc9, Txnip, Txnl1, Txnl4a, Txnl4b, Txnrd1, Txnrd2, Txnrd3, Tymp, Tyms, Tyr, Tyro3, Tyrobp,
Tysnd1, Tyw1, Tyw2, Tyw3, Tyw5, Tzmp1, U2af1, U2af2, U2surp, Uaca, Uap1, Uap1l1, Uba1, Uba2, Uba3, Uba5, Uba52, Uba6, Uba7, Ubac1, Ubac2, Ubald1, Ubald2, Ubap1, Ubap2,
Ubap2l, Ubash3a, Ubash3b, Ubb, Ubc, Ubd, Ube2a, Ube2b, Ube2c, Ube2d1, Ube2d2a, Ube2d3, Ube2e1, Ube2e2, Ube2e3, Ube2f, Ube2g1, Ube2g2, Ube2h, Ube2i, Ube2j1, Ube2j2, Ube2k, Ube2l3, Ube2l6,
Ube2m, Ube2n, Ube2o, Ube2q1, Ube2q2, Ube2ql1, Ube2r2, Ube2s, Ube2v1, Ube2w, Ube2z, Ube3a, Ube3b, Ube3c, Ube3d, Ube4a, Ube4b, Ubfd1, Ubiad1, Ubl3, Ubl4a, Ubl5, Ubl7, Ublcp1, Ubn1,
Ubn2, Ubox5, Ubp1, Ubqln1, Ubqln2, Ubqln4, Ubr1, Ubr2, Ubr3, Ubr4, Ubr5, Ubr7, Ubtd1, Ubtd2, Ubxn1, Ubxn10, Ubxn11, Ubxn2a, Ubxn4, Ubxn6, Ubxn7, Ubxn8, Uchl1, Uchl3, Uchl4,
Uchl5, Uck1, Uck2, Uckl1, Ucp2, Uevld, Ufc1, Ufd1, Ufl1, Ufm1, Ufsp1, Ufsp2, Ugcg, Ugdh, Uggt1, Uggt2, Ugp2, Ugt1a1, Ugt1a5, Ugt1a6a, Ugt1a6b, Ugt1a9, Ugt2a3, Ugt2b1, Ugt2b34,
Ugt2b35, Ugt2b36, Ugt2b37, Ugt2b38, Ugt2b5, Ugt3a1, Ugt3a2, Uhmk1, Uhrf1, Uhrf2, Uimc1, Ulbp1, Ulk2, Ulk3, Ulk4, Umad1, Umod, Unc119, Unc119b, Unc13a, Unc13b, Unc13c, Unc13d, Unc45a, Unc45b,
Unc50, Unc5a, Unc5b, Unc5c, Unc5d, Unc80, Unc93b1, Ung, Unk, Unkl, Uox, Upb1, Upf1, Upf2, Upf3a, Upf3b, Upp1, Upp2, Uprt, Uqcc1, Uqcc2, Uqcc3, Uqcc4, Uqcc5, Uqcc6,
Uqcr10, Uqcr11, Uqcrb, Uqcrc1, Uqcrc2, Uqcrfs1, Uqcrh, Uqcrq, Urad, Urah, Urb1, Urb2, Urgcp, Uri1, Urm1, Uroc1, Urod, Uros, Usb1, Use1, Usf1, Usf2, Usf3, Ushbp1, Uso1,
Usp1, Usp10, Usp12, Usp13, Usp15, Usp16, Usp17la, Usp17lb, Usp18, Usp19, Usp2, Usp20, Usp21, Usp22, Usp24, Usp25, Usp27x, Usp28, Usp3, Usp30, Usp31, Usp32, Usp33, Usp34, Usp35,
Usp36, Usp37, Usp38, Usp39, Usp4, Usp40, Usp42, Usp43, Usp45, Usp46, Usp47, Usp48, Usp49, Usp5, Usp53, Usp54, Usp6nl, Usp8, Usp9x, Uspl1, Ust, Utp11, Utp14a, Utp14b, Utp15,
Utp18, Utp20, Utp23, Utp25, Utp3, Utp4, Utp6, Uts2r, Uvrag, Uvssa, Uxs1, Uxt, Vac14, Vamp2, Vamp3, Vamp4, Vamp5, Vamp8, Vangl1, Vangl2, Vapa, Vars1, Vars2, Vash1, Vash2,
Vasn, Vasp, Vat1, Vav1, Vav2, Vav3, Vax2, Vbp1, Vcam1, Vcan, Vcf1, Vcl, Vcp, Vcpip1, Vcpkmt, Vdac1, Vdac2, Vdac3, Vdr, Vegfa, Vegfb, Vegfc, Vegfd, Vezf1, Vezt,
Vgf, Vgll3, Vgll4, Vhl, Vill, Vim, Vinac1, Vipas39, Virma, Vkorc1, Vkorc1l1, Vldlr, Vma12, Vma21, Vma22, Vmac, Vmn1r1, Vmn1r205, Vmn1r210, Vmn1r4, Vmn1r40, Vmn1r41, Vmn1r46, Vmn1r49, Vmn1r53,
Vmn1r8, Vmn2r108, Vmn2r130, Vmn2r17, Vmn2r3, Vmn2r6, Vmp1, Vnn3, Vopp1, Vpreb1a, Vpreb3, Vps11, Vps13a, Vps13b, Vps13c, Vps13d, Vps16, Vps18, Vps25, Vps26a, Vps26b, Vps26c, Vps28, Vps29, Vps33a,
Vps33b, Vps35, Vps35l, Vps37a, Vps37b, Vps37c, Vps37d, Vps41, Vps45, Vps4a, Vps4b, Vps50, Vps51, Vps52, Vps53, Vps54, Vps72, Vps8, Vps9d1, Vrk1, Vrk2, Vrk3, Vsig10, Vsir, Vstm2a,
Vstm4, Vstm5, Vta1, Vti1a, Vti1b, Vtn, Vwa1, Vwa2, Vwa3a, Vwa3b, Vwa5a, Vwa5b2, Vwa8, Vwce, Vwf, Wac, Wap, Wapl, Wars1, Wars2, Was, Wasf1, Wasf2, Washc1, Washc2,
Washc3, Washc4, Washc5, Wasl, Wbp1, Wbp11, Wbp1l, Wbp2, Wbp4, Wdcp, Wdfy1, Wdfy2, Wdfy3, Wdfy4, Wdhd1, Wdpcp, Wdr1, Wdr11, Wdr12, Wdr13, Wdr18, Wdr19, Wdr24, Wdr25, Wdr26,
Wdr31, Wdr33, Wdr35, Wdr36, Wdr37, Wdr38, Wdr4, Wdr41, Wdr43, Wdr44, Wdr45, Wdr45b, Wdr46, Wdr47, Wdr48, Wdr5, Wdr53, Wdr54, Wdr55, Wdr59, Wdr5b, Wdr6, Wdr62, Wdr7, Wdr70,
Wdr73, Wdr74, Wdr75, Wdr76, Wdr77, Wdr81, Wdr82, Wdr83, Wdr83os, Wdr89, Wdr90, Wdr91, Wdr93, Wdsub1, Wdtc1, Wee1, Wee2, Wfdc12, Wfdc13, Wfdc15b, Wfdc17, Wfdc2, Wfdc21, Wfdc3, Wfdc5,
Wfs1, Whamm, Whr1, Whrn, Wif1, Wipf1, Wipf2, Wipf3, Wipi1, Wipi2, Wiz, Wls, Wnk1, Wnk2, Wnk4, Wnt1, Wnt11, Wnt2, Wnt2b, Wnt4, Wnt5a, Wnt5b, Wnt6, Wnt7a, Wnt7b,
Wnt9a, Wnt9b, Wrap53, Wrap73, Wrn, Wrnip1, Wsb1, Wsb2, Wscd1, Wscd2, Wtap, Wtip, Wwc1, Wwc2, Wwox, Wwp1, Wwp2, Wwtr1, Xab2, Xaf1, Xbp1, Xdh, Xiap, Xk, Xkr4,
Xkr6, Xkr8, Xkr9, Xndc1, Xntrpc, Xpa, Xpc, Xpnpep1, Xpnpep2, Xpnpep3, Xpo1, Xpo4, Xpo5, Xpo6, Xpo7, Xpot, Xpr1, Xrcc1, Xrcc2, Xrcc3, Xrcc4, Xrcc5, Xrcc6, Xrn1, Xrn2,
Xrra1, Xtbd1, Xxylt1, Xylt1, Xylt2, Yae1d1, Yaf2, Yap1, Yars1, Yars2, Ybx1, Ybx2, Ybx3, Ydjc, Yeats4, Yes1, Yif1a, Yif1b, Yipf1, Yipf2, Yipf3, Yipf4, Yipf5, Yipf6, Yjefn3,
Yju2, Yju2b, Ykt6, Ylpm1, Yme1l1, Yod1, Ypel1, Ypel2, Ypel3, Ypel4, Ypel5, Yrdc, Ythdc1, Ythdf1, Ythdf2, Ythdf3, Ywhab, Ywhae, Ywhag, Ywhah, Ywhaq, Ywhaz, Yy1, Yy2, Zap70,
Zbed3, Zbed4, Zbed6, Zbp1, Zbtb1, Zbtb10, Zbtb11, Zbtb12, Zbtb14, Zbtb16, Zbtb17, Zbtb18, Zbtb2, Zbtb20, Zbtb21, Zbtb22, Zbtb24, Zbtb25, Zbtb26, Zbtb3, Zbtb33, Zbtb34, Zbtb35, Zbtb37, Zbtb38,
Zbtb39, Zbtb4, Zbtb40, Zbtb41, Zbtb42, Zbtb43, Zbtb44, Zbtb45, Zbtb46, Zbtb47, Zbtb48, Zbtb49, Zbtb5, Zbtb6, Zbtb7a, Zbtb7b, Zbtb7c, Zbtb8a, Zbtb8os, Zbtb9, Zc2hc1a, Zc2hc1c, Zc3h10, Zc3h11a, Zc3h12a,
Zc3h12c, Zc3h12d, Zc3h13, Zc3h14, Zc3h15, Zc3h18, Zc3h3, Zc3h4, Zc3h6, Zc3h7a, Zc3h8, Zc3hav1, Zc3hav1l, Zc3hc1, Zc4h2, Zcchc10, Zcchc14, Zcchc17, Zcchc2, Zcchc24, Zcchc3, Zcchc4, Zcchc7, Zcchc8, Zcchc9,
Zcrb1, Zcwpw1, Zdbf2, Zdhhc12, Zdhhc13, Zdhhc14, Zdhhc16, Zdhhc17, Zdhhc18, Zdhhc2, Zdhhc20, Zdhhc21, Zdhhc23, Zdhhc24, Zdhhc3, Zdhhc4, Zdhhc5, Zdhhc6, Zdhhc7, Zdhhc8, Zdhhc9, Zeb1, Zeb2, Zer1, Zfand1,
Zfand2a, Zfand2b, Zfand3, Zfand4, Zfand5, Zfas1, Zfat, Zfc3h1, Zfhx2, Zfhx3, Zfp1, Zfp1003, Zfp1006, Zfp101, Zfp105, Zfp106, Zfp109, Zfp11, Zfp110, Zfp111, Zfp112, Zfp113, Zfp119a, Zfp119b, Zfp12,
Zfp120, Zfp128, Zfp13, Zfp141, Zfp142, Zfp143, Zfp146, Zfp148, Zfp157, Zfp160, Zfp169, Zfp174, Zfp180, Zfp182, Zfp184, Zfp189, Zfp2, Zfp202, Zfp207, Zfp212, Zfp213, Zfp217, Zfp219, Zfp229, Zfp235,
Zfp236, Zfp24, Zfp248, Zfp251, Zfp26, Zfp260, Zfp263, Zfp266, Zfp267, Zfp27, Zfp273, Zfp275, Zfp276, Zfp277, Zfp28, Zfp280b, Zfp280c, Zfp280d, Zfp281, Zfp282, Zfp287, Zfp292, Zfp3, Zfp30, Zfp316,
Zfp318, Zfp319, Zfp322a, Zfp324, Zfp326, Zfp329, Zfp335, Zfp341, Zfp346, Zfp35, Zfp354a, Zfp354b, Zfp354c, Zfp358, Zfp36, Zfp362, Zfp365, Zfp366, Zfp367, Zfp369, Zfp36l1, Zfp36l2, Zfp37, Zfp382, Zfp383,
Zfp384, Zfp385a, Zfp385b, Zfp385c, Zfp386, Zfp39, Zfp395, Zfp397, Zfp398, Zfp40, Zfp407, Zfp408, Zfp41, Zfp410, Zfp414, Zfp418, Zfp420, Zfp422, Zfp423, Zfp426, Zfp428, Zfp429, Zfp438, Zfp442, Zfp444,
Zfp446, Zfp449, Zfp451, Zfp454, Zfp455, Zfp456, Zfp457, Zfp458, Zfp46, Zfp462, Zfp467, Zfp472, Zfp473, Zfp493, Zfp507, Zfp51, Zfp511, Zfp512, Zfp512b, Zfp513, Zfp516, Zfp518a, Zfp518b, Zfp523, Zfp524,
Zfp526, Zfp532, Zfp536, Zfp54, Zfp541, Zfp551, Zfp553, Zfp558, Zfp560, Zfp563, Zfp566, Zfp568, Zfp57, Zfp574, Zfp575, Zfp579, Zfp58, Zfp580, Zfp583, Zfp592, Zfp593, Zfp595, Zfp597, Zfp598, Zfp599,
Zfp60, Zfp605, Zfp606, Zfp607b, Zfp608, Zfp609, Zfp61, Zfp612, Zfp617, Zfp618, Zfp619, Zfp62, Zfp622, Zfp623, Zfp628, Zfp629, Zfp637, Zfp638, Zfp639, Zfp64, Zfp641, Zfp644, Zfp646, Zfp65, Zfp652,
Zfp653, Zfp655, Zfp658, Zfp661, Zfp663, Zfp664, Zfp667, Zfp668, Zfp672, Zfp68, Zfp687, Zfp688, Zfp689, Zfp69, Zfp691, Zfp692, Zfp696, Zfp697, Zfp7, Zfp703, Zfp704, Zfp706, Zfp707, Zfp708, Zfp709,
Zfp710, Zfp711, Zfp712, Zfp715, Zfp719, Zfp72, Zfp729a, Zfp738, Zfp74, Zfp740, Zfp746, Zfp747, Zfp747l1, Zfp748, Zfp750, Zfp758, Zfp759, Zfp760, Zfp763, Zfp764, Zfp764l1, Zfp768, Zfp770, Zfp771, Zfp777,
Zfp784, Zfp786, Zfp787, Zfp788, Zfp790, Zfp791, Zfp800, Zfp804a, Zfp804b, Zfp809, Zfp81, Zfp810, Zfp811, Zfp82, Zfp820, Zfp821, Zfp825, Zfp827, Zfp830, Zfp839, Zfp84, Zfp846, Zfp85, Zfp850, Zfp865,
Zfp866, Zfp867, Zfp868, Zfp87, Zfp871, Zfp872, Zfp874a, Zfp874b, Zfp882, Zfp9, Zfp90, Zfp91, Zfp93, Zfp931, Zfp932, Zfp933, Zfp935, Zfp937, Zfp938, Zfp94, Zfp940, Zfp942, Zfp943, Zfp944, Zfp945,
Zfp946, Zfp947, Zfp948, Zfp949, Zfp950, Zfp951, Zfp952, Zfp953, Zfp954, Zfp956, Zfp958, Zfp959, Zfp960, Zfp961, Zfp963, Zfp964, Zfp970, Zfp971, Zfp972, Zfp974, Zfp975, Zfp976, Zfp984, Zfp985, Zfp994,
Zfp995, Zfpl1, Zfpm1, Zfpm2, Zfr, Zfr2, Zfx, Zfyve1, Zfyve16, Zfyve19, Zfyve21, Zfyve26, Zfyve27, Zfyve28, Zfyve9, Zgpat, Zgrf1, Zhx1, Zhx2, Zhx3, Zic1, Zic4, Zkscan1, Zkscan14, Zkscan16,
Zkscan17, Zkscan2, Zkscan3, Zkscan4, Zkscan5, Zkscan6, Zkscan8, Zmat1, Zmat2, Zmat3, Zmat4, Zmat5, Zmiz1, Zmiz2, Zmpste24, Zmym1, Zmym2, Zmym3, Zmym4, Zmym5, Zmym6, Zmynd10, Zmynd11, Zmynd12, Zmynd15,
Zmynd19, Zmynd8, Znfx1, Zng1, Znhit1, Znhit2, Znhit3, Znhit6, Znrd2, Znrf1, Znrf2, Znrf3, Zp1, Zpr1, Zranb1, Zranb2, Zranb3, Zrsr2, Zrsr2-ps1, Zscan12, Zscan2, Zscan20, Zscan21, Zscan22, Zscan25,
Zscan26, Zscan29, Zswim2, Zswim3, Zswim4, Zswim5, Zswim6, Zswim7, Zswim8, Zswim9, Zup1, Zw10, Zwilch, Zwint, Zxdc, Zyg11a, Zyg11b, Zyx, Zzef1, Zzz3
